prostaglandin J receptor activity
Bos taurus, Gene Ontology annotations

Combining with prostaglandin J (PGJ(2)), a metabolite of prostaglandin D (PGD(2)) to initiate a change in cell activity.

Identifier: GO:0001785
Synonyms: PGJ(2) receptor activity
Parent terms: is a prostaglandin receptor activity
Aspect: molecular function
Evidence codes: IEA electronic annotation

Genes annotated directly (1):
- PTGDR2 (prostaglandin D2 receptor 2): enables, IEA
